Organism: Sus scrofa
Source: Gene Ontology annotations
Aspect: molecular function
Evidence codes: IEA electronic annotation

Genes annotated directly (1):
- IDUA (alpha-L-iduronidase): enables, IEA

GO term: xylan 1,4-beta-xylosidase activity
Catalysis of the hydrolysis of (1->4)-beta-D-xylans so as to remove successive D-xylose residues from the non-reducing termini.
Identifier: GO:0009044
Parent terms: is a xylanase activity
